Transcription factor: KIN (Kin17 DNA and RNA binding protein)
Species: Homo sapiens
Database: ChEA3 tissue library, ovary
Content: genes co-expressed with the factor in samples of this tissue

Co-expressed genes (300):
TRGC1 ADAM29 INSL6 SLC26A8 RP11-10O17.1 RP11-308D16.2 LILRA1 RP11-339B9.1 DIPK2B ST8SIA5 AC009967.3 PLD5 HSFY2 RPSAP48 RP13-177J6.4 TRMT10B RP1-40G4P.1 TEX101 SAR1AP1 AC002310.17 RP11-617J18.1 CLEC1A ZNF215 STOML1 SULT1B1
MTATP8P1 CPHL1P RP11-23E10.4 RPSAP21 ZNF814 SVOP RP11-6B6.3 CYP3A43 ASXL3 ORC4 AC016582.2 INO80C MINAR2 ETFBKMT RP5-1063M23.3 RGS6 NCAPGP1 CECR2 GDPGP1 OR6J1 HMGN1P14 RPL21P135 ZNF536 RP5-994D16.11 KPNA5
ADAM3A OR5P4P CD8B2 VDAC1P8 CTD-2318O12.1 AC108059.4 EFCAB10 ZNF583 INPP5B RP1-296G17.3 AC004953.1 GPM6A SLC19A4P PKD1L2 SULT1C5P NIFKP4 CYP4F8 RPSAP36 RP11-393I2.2 AC005086.2 AP006285.1 AP006285.2 RP5-961K14.2 AC008132.13 RP11-567O18.1
RBM22P13 VN2R3P RP11-305B6.1 TAS2R31 RP11-255B23.1 KCNJ3 GSTT4 OR4A11P KCNB1 HSPE1P27 UNC93B6 KLHDC1 RP11-419M24.1 TBCK RP11-114M5.1 HNRNPA3P6 CLNS1AP1 ACOD1 RP11-609L23.2 RP11-179A10.2 GCNT4 RP5-1000K24.2 RPLP2P1 CICP2 MIX23P5
OPA3 CIROZ AC007064.22 MGAT4EP SPINK9 TMEM182 FDPSP4 AC005477.1 BIVM-ERCC5 RP11-646E18.3 RP11-158D2.1 DNAJC19P8 LGI1 CTA-326K9.1 CATIP RP11-336N8.2 AC010287.1 CES3 SETP7 CYB5R4 RP11-679I18.4 ZNF302 SEPTIN10P1 ABHD18 RPL23AP80
RP11-262M14.2 SFR1P1 AC002075.4 NKAP HSCB SETP1 RPS7P12 TMEM161B TAF9BP2 RP1-308E4.1 SAP18P2 RPS27P29 UBE2L4 NMNAT1 RP11-12A20.4 UBXN8 RPL12P21 YPEL2 KLLN KCNJ2 OR4N1P RPS3AP12 RP11-252I14.1 HNRNPA3P1 GTF2IP7
TRIM22 SLITRK5 AC002310.10 RAD1P1 STMND1 TRIM73 ACBD7 EBAG9P1 PMS2P5 SERPINB13 AICDA ATCAY SLAMF9 AC093106.6 FAM227B RP11-87O11.1 CRIPTO GTSF1 DNAAF4 KRT8P3 CTC-539A10.7 RP11-417N10.5 SIRAL2 PACRGL HLA-DRB7
GCM1 RP11-820K3.3 CDCA4P1 TMEM45A RBM41 RP5-849H19.2 RP1-140K8.2 TRBV5-6 SPTB MARK2 RP11-110J1.2 RP11-472I20.6 MLLT3 XKR3 GPR141 RP11-341D18.5 RPL29P12 FTO RP11-430C1.2 EIF3EP2 KRT17P3 FGGY CLVS1 FRG2LP RP11-491H9.3
GBP1P1 TNPO1P1 MYO3B GRHL3 TTC7B LRRC57 HNRNPDLP2 USP17L19 MSX1 GUSBP1 RP11-38O14.5 KRT18P15 ZSCAN16 PMCHL1 SLC24A4 RP11-618I10.4 RALGPS2 HLFP1 TAAR3P MLANA TBX5 IFIT6P MTND4P16 ARL6IP1P2 RPL32P35
OR2T11 RP11-790I12.6 SIGLEC30P OR2V1 ZAR1L SRARP MAPK6P2 SETP6 ZNF2 OLA1P2 KRTAP5-4 SLC4A9 ATXN3 LINC02898 MTND5P2 VSIG1 AC019178.2 CTD-2049O17.1 RPS27P23 SMYD1 KDELR1 CBX5P1 OGFOD1P1 RP11-325E5.4 COX20
RP11-618N24.1 NDUFV3 UGT1A12P SLC35D4 SLC39A12 AC018463.4 G6PC2 RASGRP3 CFL1P5 N4BP2L2 RP11-123N4.4 TMEM138 TRIM24 PLEKHA3 IL3 LRRC69 AGMO YWHAQP5 STARD5 NFX1 TIPE3 KRTAP9-6 GJB7 CAPN3 METTL15P1
ZDHHC21 RP11-313I2.5 WI2-89927D4.1 FAM20A ZNF891 FAM228B KCNK6 RP11-324H7.1 KCTD19 GLIPR1L2 ZNF589 MRPL57P8 C3orf62 SETMAR RP11-571M6.15 AC004386.4 THEM4 RAB6C BICRA RP11-151H2.3 PDXDC2P FRK AC003045.1 ZNF66 RP11-680L20.1
